# FUROXAN

Organism: Homo sapiens
Source: DGIdb

Targets (5):
- CYP3A4 (cytochrome P450 family 3 subfamily A member 4): DTC
- THPO (thrombopoietin): DTC
- ALDH1A1 (aldehyde dehydrogenase 1 family member A1): DTC
- TP53 (tumor protein p53): DTC
- CYP1A2 (cytochrome P450 family 1 subfamily A member 2): DTC
